Organism: Rattus norvegicus
Source: Gene Ontology annotations
Aspect: biological process
Evidence codes: IBA biological aspect of ancestor; IEA electronic annotation; IEP expression pattern; IMP mutant phenotype; ISO sequence orthology; ISS sequence or structural similarity

Genes annotated directly (5):
- Amelx (amelogenin, X-linked): involved in, IBA; IEA; ISO
- Cftr (CF transmembrane conductance regulator): involved in, IMP PMID:31942562
- Fam20a (FAM20A, golgi associated secretory pathway pseudokinase): acts upstream of or within, ISO | involved in, IBA; IEA; ISO
- Foxo1 (forkhead box O1): involved in, IEP PMID:25183529
- Stim1 (stromal interaction molecule 1): involved in, ISS; ISO

Genes annotated directly: acts upstream of or within, ISO (12):
- Rogdi (rogdi atypical leucine zipper)
- Tbx1 (T-box transcription factor 1)
- Adgrf2 (adhesion G protein-coupled receptor F2)
- Amtn (amelotin)
- Ppara (peroxisome proliferator activated receptor alpha)
- Cnnm4 (cyclin and CBS domain divalent metal cation transport mediator 4)
- Msx2 (msh homeobox 2)
- Klk4 (kallikrein-related peptidase 4)
- Nectin1 (nectin cell adhesion molecule 1)
- Itgb6 (integrin subunit beta 6)
- Fam20c (FAM20C, golgi associated secretory pathway kinase)
- Wdr72 (WD repeat domain 72)

GO term: enamel mineralization
The process in which calcium salts, mainly carbonated hydroxyapatite, are deposited in tooth enamel.
Identifier: GO:0070166
Parent terms: is a tooth mineralization; part of amelogenesis
